Organism: Homo sapiens
Source: Gene Ontology annotations
Aspect: biological process
Evidence codes: IDA direct assay

Genes annotated directly (2):
- METTL16 (methyltransferase 16, RNA N6-adenosine): involved in, IDA PMID:28525753; IDA PMID:29051200; IDA PMID:32266935
- METTL4 (methyltransferase 4, N6-adenosine): involved in, IDA PMID:31913360

GO term: snRNA (adenine-N6)-methylation
The posttranscriptional N6-methylation of an adenine residue in an snRNA molecule.
Identifier: GO:0120049
Parent terms: is a snRNA modification
